Transcription factor: NME2 (NME/NM23 nucleoside diphosphate kinase 2)
Species: Homo sapiens
Database: ChEA3 tissue library, liver
Content: genes co-expressed with the factor in samples of this tissue

Co-expressed genes (300):
PHB1, MYG1, MRGBP, TOMM40, NME1, MRPS2, PRMT5, PA2G4, CCDC86, CCNQ, RP3-461F17.3, RPLP0P6, ATG101, RPL8, ADRM1, SNF8, EIF5A, TEAD4, CDC123, CHRNA5, PPM1G, NOL12, RRP1, SLC25A1P5, DUXAP9,
DDN, LA16C-60H5.7, FKBP4, CCT7, LRP8, NOB1, CCDC137, CDC6, IK, RPS10, SRSF9, NABP2, CYP27B1, PTGES2, PRPF31, MYL6B, TINCR, PCBP1, CSPG4P13, EHMT2, RPL35, ASB6, FARSA, TCOF1, KNOP1,
NOP2, HNRNPAB, IMPDH1, PRRT3, RNASEH2A, TM4SF19, CKS1B, EEF2KMT, KCNK15, KTI12, NAA10, TKT, FBXW10B, EIF6, GFER, BMS1, PSMA7, RRP9, PSMG3, PODXL2, PRDM12, C8orf33, TONSL, ABCB9, SNU13,
RITA1, SLCO4A1, ADSL, RECQL4, C5orf34, FOXM1, SUV39H1, APEX2, RUVBL1, TRIM7, SYNM, MRPL36, DHX37, CENPN, PGP, ZBTB45P2, TRMT1, NME1-NME2, SPNS1, TMEM102, GPRIN1, BEND3P1, SLX9, CCT5, TUBA1C,
PSMB3, HOXC9, NHP2, CBX2, CTDNEP1, FAM86C1P, OIP5, STIP1, GBX2, ATAD3A, PSMD7, AATF, RPL23AP2, EIF4A3, IPO4, HOXA4, SURF6, SNRPB, FADD, PGAM5, PIERCE1, RAET1E, RAB3A, MANEAL, RPL13AP25,
PRMT1, BMS1P22, G6PC3, LSM4, FNDC10, ANKRD13B, UTP4, KPNA2, RAET1G, OVCA2, ZNF593, RPS2P5, NLE1, EFTUD2, CDKN2A, CDK5R2, NTMT1, DDX49, DUXAP8, FAM86EP, CENPBD1P, SLC52A2, GPN1, UCK2, YBX1,
PRPF6, GTPBP3, AMZ1, ISL2, SMIM45, MRPL9, MZT2A, GPS2, GRIN2D, CBR3, EXOSC2, FBL, PRPH, RPS21, PSMB5, MYBBP1A, VARS1, LY6K, SSNA1, DCTPP1, NSFL1C, MNX1, RP11-55J15.2, MCRS1, TWNK,
EEF1D, CDC25B, PAX9, LRRC59, PRELID1, SNX18P26, MKRN3, CDC20, MTX1, FOXD3, ADO, ZNF174, ZBTB45, RP11-546B8.6, RNF26, HSPA14, NOC2L, SAC3D1, ZSWIM9, EMG1, ADISSP, ZMYND19, PSMC3IP, ZNF205, GGCT,
RPL27, BSG, USP5, BCAR3, AC011043.2, AC011841.1, GALR2, NUP37, DMRTA2, CCT4, RP11-250H24.2, DYNC2I2, RAET1L, MED27, NOP14, WDR5, MED8, ABCF1, UNC13A, DUS2, PFN1, HDAC3, PLCD3, SKOR1, SNRPC,
HOXC13, ACBD6, RABL6, FTSJ3, CATSPERZ, CIZ1, EIF3I, RP11-392E22.5, MRPS34, L3MBTL2, TMEM250, TLCD3A, EMC9, PLK1, TUBB4B, ZBTB45P1, CYCSP6, LHX5, HGS, TUBG1, AC025335.1, CHMP4A, WRAP53, TAF1A, URM1,
TRAIP, TMEM231, LAPTM4B, RP11-145E5.5, PIGBOS1, EOLA2, CAD, ENO1, NOL10, TTC4, WDR77, FLYWCH2, REXO4, IRAK1, PTRH1, DRC11L, BRI3BP, CEP131, WASHC2EP, POLR1H, ZNF883, GPR156, DDX54, NELFB, GALNT2,
HOXC5, VMA12, MCM3, BRD3OS, GOLGA2P10, FOXK2, PPP1R14B, OGFOD2, NBEAP3, C6orf47, C15orf61, PSMD3, MOCS3, SNUPN, CTD-2161E19.1, PLP2, SERGEF, SLC4A2, NUBP2, PES1, MBLAC1, RPLP1, DNAAF4, CCT3, TUBA1B
